Organism: Homo sapiens
Source: Harmonizome dataset GO Biological Process Annotations 2025
Set type: biological process
Association: gene-biological process associations from curated gene annotations
Measurement: association by literature curation

Genes (16):
RHBDD1 NPR1 ALOX12B PRL CYP4A11 LACRT TRH MINDY4 NPPB PPP3CA ACSL3 SCT CYP4F2 ABCB11 SCIN XBP1

Gene list: positive regulation of secretion
Any process that activates or increases the frequency, rate or extent of the controlled release of a substance from a cell or a tissue. (Gene Ontology, GO_0051047)
Link: http://amigo.geneontology.org/amigo/term/GO:0051047
